Beta oxidation of palmitoyl-CoA to myristoyl-CoA
Rattus norvegicus, Reactome, Enrichment Map gene sets

Identifier: R-RNO-77305.1
Note: members projected from human orthologs

Genes (3):
- Acadvl (acyl-CoA dehydrogenase, very long chain)
- Hadha (hydroxyacyl-CoA dehydrogenase trifunctional multienzyme complex subunit alpha)
- Hadhb (hydroxyacyl-CoA dehydrogenase trifunctional multienzyme complex subunit beta)
